Adenocarcinoma cell, Liver
Mus musculus, CellMarker 2.0

Papers: XYZeq: Spatially resolved single-cell RNA sequencing reveals expression heterogeneity in the tumor microenvironment. Science advances 2021 (PMID 33883145)
Tissue: Liver
Condition: normal

Marker genes (1):
- Plec (plectin): experiment (PMID 33883145)
